Gene list: EPHB6
Organism: Homo sapiens
Source: Harmonizome dataset KEA Substrates of Kinases
Set type: kinase
Association: substrate-kinase associations from low-throughput or high-throughput phosphoproteomics data
Measurement: association by data aggregation
EPH receptor B6. This gene encodes a member of a family of transmembrane proteins that function as receptors for ephrin-B family proteins. Unlike other members of this family, the encoded protein does not contain a functional kinase domain. Activity of this protein can influence cell adhesion and migration. Expression of this gene is downregulated during tumor progression, suggesting that the protein may suppress tumor invasion and metastasis. Alternative splicing results in multiple transcript variants. [provided by RefSeq, Jul 2013] (NCBI Entrez Gene Database, 2051)
Link: http://www.ncbi.nlm.nih.gov/gene/2051

Genes (2):
- EPHB1 (EPH receptor B1)
- EPHB6 (EPH receptor B6)
